PPARG (part 1 of 2)
Homo sapiens, Harmonizome dataset JASPAR Predicted Transcription Factor Targets

peroxisome proliferator-activated receptor gamma. This gene encodes a member of the peroxisome proliferator-activated receptor (PPAR) subfamily of nuclear receptors. PPARs form heterodimers with retinoid X receptors (RXRs) and these heterodimers regulate transcription of various genes. Three subtypes of PPARs are known: PPAR-alpha, PPAR-delta, and PPAR-gamma. The protein encoded by this gene is PPAR-gamma and is a regulator of adipocyte differentiation. Additionally, PPAR-gamma has been implicated in the pathology of numerous diseases including obesity, diabetes, atherosclerosis and cancer. Alternatively spliced transcript variants that encode different isoforms have been described. [provided by RefSeq, Jul 2008] (NCBI Entrez Gene Database, 5468)

Link: http://www.ncbi.nlm.nih.gov/gene/5468
Set type: transcription factor
Association: target gene-transcription factor associations predicted using known transcription factor binding site motifs
Measurement: association by computational motif search

Genes (3550):
A4GALT, A4GNT, AADACL3, AAMP, AAR2, ABCB1, ABCC5, ABCC9, ABCD4, ABHD12B, ABHD16A, ABHD17B, ABHD8, ABITRAM, ABL1, ABR, ABRACL, ABTB3, ACAA2, ACACA, ACAD8, ACADS, ACBD4, ACCS, ACER1,
ACKR2, ACOT6, ACOT7, ACOT9, ACOX1, ACOX3, ACP2, ACP6, ACRBP, ACSL3, ACTL10, ACTL6A, ACTL6B, ACTR3B, ACVR1C, ACVR2A, ACVR2B, ACY1, ACY3, ACYP1, ACYP2, ADA2, ADAD2, ADAM12, ADAM33,
ADAM8, ADAMTS17, ADAMTS4, ADAMTS8, ADAT1, ADAT3, ADCK5, ADCY6, ADGRG1, ADGRL3, ADH5, ADIPOQ, ADM2, ADORA1, ADORA3, ADSL, AFAP1L1, AFF3, AFF4, AGA, AGBL2, AGER, AGFG1, AGK, AGL,
AGO1, AGPAT3, AGPAT4, AGTPBP1, AHRR, AHSP, AIF1L, AIFM1, AIFM2, AIM2, AIMP2, AIRE, AK2, AK4, AKAP13, AKAP17A, AKAP3, AKAP5, AKIRIN2, AKR1A1, ALDH1L1, ALDH2, ALDH3B2, ALDH7A1, ALDH8A1,
ALDH9A1, ALG13, ALG5, ALKBH1, ALKBH6, ALKBH7, ALOX15, ALOX15B, ALPG, ALPK1, ALPK2, ALPP, ALYREF, AMBP, AMER2, AMOTL1, AMPD1, AMPD3, AMT, AMZ2, ANAPC10, ANAPC16, ANAPC4, ANK2, ANKDD1A,
ANKEF1, ANKLE1, ANKRD13C, ANKRD23, ANKRD26, ANKRD34B, ANKRD52, ANLN, ANO10, ANO9, ANP32E, ANXA6, AOC2, AP1AR, AP1B1, AP1G1, AP1M2, AP1S3, AP2A1, AP2S1, AP3D1, APAF1, APCS, API5, APLN,
APOBEC1, APOBEC3B, APOBEC3D, APOBEC3H, APOF, APOL2, APOL3, APOM, APP, APTX, AQP11, AQP12B, AQP2, AREG, ARFGAP1, ARFGAP3, ARFRP1, ARHGAP24, ARHGAP30, ARHGAP33, ARHGAP39, ARHGAP6, ARHGAP8, ARHGAP9, ARHGDIA,
ARHGEF1, ARHGEF10L, ARHGEF11, ARHGEF15, ARHGEF16, ARHGEF18, ARHGEF19, ARL11, ARL2BP, ARL5A, ARLN, ARMC6, ARMC8, ARMCX2, ARMH3, ARPC3, ARPC5L, ARR3, ARRB1, ARRDC2, ARSA, ARSD, ASAP1, ASB11, ASB14,
ASB3, ASB6, ASB7, ASCL3, ASF1B, ASGR1, ASGR2, ASH1L, ASIC5, ASMT, ASPA, ASPH, ASPHD2, ASRGL1, ASTN1, ASXL1, ATAD2B, ATAD5, ATCAY, ATF3, ATF7IP, ATF7IP2, ATG9B, ATIC, ATL3,
ATOSB, ATP10A, ATP11AUN, ATP13A1, ATP1A1, ATP1B4, ATP2A1, ATP5F1A, ATP5F1B, ATP5IF1, ATP5MC1, ATP5MC3, ATP5MF, ATP5MG, ATP5MGL, ATP5MJ, ATP5PB, ATP6V0E1, ATP6V0E2, ATP6V1E1, ATP6V1F, ATP6V1G2-DDX39B, ATP6V1G3, ATP6V1H, ATP8A2,
ATP8B3, ATP8B4, ATXN7, AURKAIP1, AXIN2, B3GAT3, B3GNT2, B3GNT4, B4GALNT2, B4GALT3, B4GALT7, BAAT, BABAM1, BAG4, BAK1, BANF2, BATF, BAZ2B, BBC3, BBOF1, BBS1, BBS7, BBX, BCAR1, BCAS3,
BCAS4, BCAT1, BCAT2, BCCIP, BCKDHA, BCKDK, BCL2L12, BCL2L14, BCL6, BCL7A, BCL7B, BCL9L, BCLAF1, BCO1, BDKRB1, BECN1, BEST3, BET1, BEX1, BGLAP, BICDL2, BICRA, BIRC3, BIRC8, BLOC1S1,
BLTP1, BLTP2, BLTP3B, BMERB1, BMP3, BNC2, BNIPL, BORA, BORCS7, BORCS8-MEF2B, BPI, BPIFA2, BPIFA3, BPNT1, BPTF, BRCA1, BRCA2, BRD2, BRD4, BRD8, BRDT, BRI3, BRICD5, BRMS1L, BRWD1,
BSDC1, BTNL8, BTRC, C10orf95, C11orf86, C12orf42, C12orf43, C12orf57, C12orf71, C12orf75, C16orf46, C17orf78, C19orf33, C19orf44, C1GALT1C1, C1orf115, C1orf122, C1orf162, C1orf198, C1orf35, C1orf54, C1QBP, C1QTNF6, C20orf141, C20orf96,
C22orf15, C22orf23, C22orf31, C2CD3, C2CD4D, C2orf66, C2orf68, C3, C3orf18, C4orf36, C4orf46, C5, C5AR1, C5orf46, C5orf58, C6orf132, C6orf47, C6orf58, C7, C9, CA11, CAAP1, CAB39, CABP1, CABP2,
CABP7, CABYR, CACFD1, CACNB1, CACNB2, CACNG2, CACTIN, CAD, CADM4, CALD1, CALHM3, CALU, CAMK2B, CAMK2D, CAMK2G, CAMLG, CAMSAP3, CAMTA1, CANT1, CANX, CAPG, CAPN10, CAPN11, CAPN12, CAPN2,
CAPN3, CAPN8, CAPN9, CAPRIN1, CAPS2, CAPSL, CARD14, CARD16, CARD18, CARNMT1, CARS2, CASC3, CASD1, CASK, CASP5, CASP8, CASP8AP2, CASS4, CAST, CASTOR3P, CATSPER1, CATSPER3, CATSPERD, CBFA2T3, CBR3,
CBX1, CBX5, CBY1, CC2D2A, CC2D2B, CCAR1, CCDC106, CCDC144A, CCDC159, CCDC17, CCDC170, CCDC175, CCDC22, CCDC32, CCDC42, CCDC50, CCDC71, CCDC73, CCDC74A, CCDC74B, CCDC77, CCDC81, CCDC87, CCDC9, CCL11,
CCL13, CCL15, CCL18, CCL19, CCNB1IP1, CCND3, CCNG1, CCP110, CCPG1, CCSER2, CCT2, CCT3, CCT4, CCT6A, CD14, CD163L1, CD1B, CD2, CD22, CD28, CD300LD-AS1, CD300LF, CD302, CD36, CD3D,
CD3G, CD4, CD40, CD58, CD59, CD63, CD70, CD79A, CD8A, CD99, CDC20, CDC20B, CDC23, CDC42EP4, CDH1, CDH10, CDH23, CDH7, CDHR1, CDK11A, CDK11B, CDK19, CDK20, CDK3, CDK5RAP2,
CDKAL1, CDKL1, CDKN1A, CDKN2A, CDKN2D, CDR2L, CDT1, CEACAM1, CEACAM16, CEACAM6, CELA2A, CELF5, CELF6, CENPA, CENPI, CENPL, CENPM, CENPQ, CEP126, CEP131, CEP164, CEP290, CEP78, CEP83, CEP85L,
CERS1, CERS3, CERS4, CERS5, CES3, CES4A, CES5A, CFAP119, CFAP144, CFAP298, CFAP36, CFAP45, CFAP52, CFAP58, CFAP74, CFAP96, CFC1, CFH, CFHR4, CFLAR, CFP, CFTR, CGAS, CGN, CHAMP1,
CHCHD5, CHD8, CHEK1, CHERP, CHGA, CHGB, CHID1, CHIT1, CHMP1A, CHMP4B, CHMP7, CHRAC1, CHRDL1, CHRNA1, CHST10, CHST2, CHST5, CHST8, CHSY1, CIAO2A, CIAO3, CIDEA, CILP2, CIMAP1C, CIMIP4,
CIPC, CISH, CITED1, CKLF, CLASRP, CLCA2, CLCA4, CLCC1, CLCN1, CLCN3, CLCN7, CLDN11, CLDN20, CLDN23, CLDN4, CLEC10A, CLEC18B, CLEC2A, CLEC2D, CLEC3A, CLEC4F, CLEC7A, CLK2, CLLU1, CLNS1A,
CLP1, CLPTM1, CLSPN, CLU, CLVS1, CMAS, CMBL, CMKLR1, CMKLR2, CMTM3, CMTM5, CMYA5, CNBD1, CNBD2, CNGA3, CNN1, CNN2, CNNM2, CNOT4, CNPY2, CNPY3, CNST, CNTNAP1, CNTNAP4, COA1,
COA3, COA7, COASY, COG1, COG6, COL1A2, COL26A1, COL9A2, COLGALT1, COMMD1, COP1, COPB2, COPS4, COPS6, COPS8, COQ10A, COQ3, COQ5, COQ6, COQ8B, CORO1A, CORO2B, CORO7, CORO7-PAM16, CORT,
COX10, COX4I1, COX4I2, COX5A, COX6A1, COX6B1, COX7C, COXFA4L3, CPD, CPEB3, CPLX4, CPNE1, CPOX, CPSF4, CPVL, CPXM1, CRCP, CREB1, CREB5, CREBL2, CREM, CRHBP, CRHR2, CRIP2, CRIPTO,
CRK, CRLF3, CRTC1, CRTC2, CRYBA2, CSAD, CSDE1, CSE1L, CSF3R, CSH1, CSHL1, CSK, CSKMT, CSN1S1, CSNK1A1, CSNK1A1L, CSNK1G1, CST11, CST5, CT45A3, CT45A5, CT83, CTAGE6, CTDNEP1, CTDP1,
CTDSP2, CTF1, CTNNA3, CTNND1, CTNS, CTPS2, CTSF, CTSW, CTTNBP2, CXCL12, CXCL5, CXCR2, CYB561D1, CYB5R5, CYFIP1, CYP11A1, CYP11B2, CYP1B1, CYP21A2, CYP26A1, CYP2A13, CYP2A6, CYP2A7, CYP2D6, CYP2F1,
CYP2W1, CYP4F3, CYP51A1, CYSLTR2, CYTH2, CYTH4, DAAM2, DAG1, DAND5, DAPK1, DAZ4, DAZAP2, DBH, DCAF15, DCAKD, DCC, DCP1A, DCPS, DCST1, DCSTAMP, DCTN5, DDAH2, DDX10, DDX21, DDX23,
DDX25, DDX27, DDX39A, DDX39B, DDX3Y, DDX42, DEDD2, DEF8, DEFA1B, DEFB106A, DEFB106B, DEFB119, DELE1, DENND2B, DENND4C, DENND5A, DENND6B, DEPDC5, DEPDC7, DERL1, DERL2, DGCR2, DGKA, DGKZ, DHDDS,
DHH, DHX15, DHX30, DHX34, DHX37, DHX38, DHX8, DIMT1, DIO1, DIP2A, DIP2B, DIS3L2, DISP1, DKK4, DLGAP1, DLGAP4, DLK2, DMAC1, DMD, DMKN, DMP1, DMRT2, DMWD, DNAAF19, DNAAF4,
DNAH11, DNAH12, DNAH2, DNAJA2, DNAJA3, DNAJB6, DNAJC11, DNAJC27, DNAJC30, DNAJC4, DNAJC9, DNASE1L2, DNASE2, DNM1L, DNMT1, DNMT3A, DNMT3B, DNTT, DOCK10, DOCK11, DOCK3, DOCK5, DOHH, DOK6, DOLPP1,
DONSON, DOT1L, DPEP3, DPM3, DPP8, DPP9, DPPA5, DPRX, DPY19L4, DPYSL3, DRICH1, DRP2, DTD1, DTHD1, DTX3, DUSP13B, DUSP18, DUSP26, DYNLL2, DYNLRB1, DYNLT5, DZIP1L, E2F4, E4F1, EBF1,
EBP, ECE1, ECHS1, ECM2, EDC3, EDEM2, EDN1, EEF1AKMT1, EEF1E1, EEF2K, EFCAB11, EFCAB13, EFCAB5, EFCAB6, EFCAB9, EFEMP1, EFEMP2, EFNA3, EFR3B, EGFLAM, EHD1, EHD2, EHMT2, EI24, EIF1,
EIF2AK1, EIF2B4, EIF2D, EIF3A, EIF3C, EIF3CL, EIF3D, EIF3G, EIF4A3, EIF4E, EIF4E1B, EIF4E3, EIF4EBP1, EIF5A, ELAVL4, ELF3, ELK3, ELL, ELL3, ELOC, ELOF1, ELP1, ELP3, EMC4, EMC6,
EMC9, EML6, EMSY, ENAH, ENG, ENOX1, ENTPD1, ENY2, EPB41, EPB41L1, EPCAM, EPG5, EPHB4, EPO, EPRS1, EPS8L1, EQTN, ERAS, ERBB2, ERBB4, ERCC2, ERCC6L, ERICH4, ERICH5, ERICH6B,
ERP27, ERP29, ERV3-1, ERVFRD-1, ESD, ESM1, ESR1, ESRRB, ESS2, ETFDH, ETHE1, ETNK1, ETV2, ETV3L, EVA1A, EVI2A, EVI2B, EVPL, EXD2, EXD3, EXO1, EXOC3L1, EXOC7, EXOSC10, EXOSC3,
EXTL2, EXTL3, EZH2, EZR, F12, FAAH, FABP3, FABP4, FADD, FAM107B, FAM110D, FAM111A, FAM114A1, FAM117B, FAM124B, FAM131A, FAM131C, FAM13A, FAM169BP, FAM180A, FAM187B, FAM216A, FAM216B, FAM218A, FAM222B,
FAM228A, FAM229B, FAM234A, FAM3B, FAM43A, FAM53A, FAM53C, FAM8A1, FAM90A1, FAM9A, FANCD2OS, FARSA, FASTKD1, FASTKD5, FAT1, FAXDC2, FBF1, FBLIM1, FBLN2, FBP1, FBXL13, FBXO11, FBXO28, FBXO36, FBXO46,
FBXW11, FBXW9, FCAMR, FCER1G, FCER2, FCF1, FCGR1BP, FCGR2B, FCGR2C, FCGR3A, FCGR3B, FCGRT, FCHO1, FCHSD1, FCN3, FCRLA, FDCSP, FDPS, FEM1B, FEN1, FER1L6, FERMT3, FEV, FFAR3, FGB,
FGF13, FGF23, FGF4, FGF5, FGFR1, FGFR4, FGL1, FGR, FH, FHL2, FHOD1, FIBIN, FIGLA, FIMP1, FIP1L1, FKBP1A, FKBP5, FKBP8, FLNA, FLNB, FLOT1, FLRT3, FLT3LG, FLVCR2, FLYWCH2,
FMNL3, FMO2, FMOD, FNBP4, FNDC5, FNIP1, FOLH1B, FOXA2, FOXC2, FOXD2, FOXD4L1, FOXK2, FOXP3, FOXR2, FPR2, FRAS1, FRAT2, FRMD4B, FRMD8, FRMPD2, FSD1, FSIP1, FTL, FUS, FUT2,
FUT5, FUT6, FUT9, FXR1, FXR2, FXYD3, FXYD7, FYTTD1, FZD9, FZR1, G6PC3, G6PD, GABARAPL1, GABBR1, GABBR2, GABRB1, GABRR1, GABRR2, GAGE1, GAK, GALE, GALK1, GALK2, GALM, GALNT8,
GALP, GALT, GAMT, GAPDH, GAREM1, GAREM2, GARIN5A, GARIN5B, GARRE1, GARS1, GAS2, GAST, GATD3, GBA1, GBGT1, GCN1, GCNT1, GCNT7, GCSH, GDAP1L1, GDF15, GEM, GEMIN7, GEMIN8, GFAP,
GFM2, GFUS, GGNBP2, GGT1, GGT5, GH1, GHDC, GIGYF2, GIMAP5, GINM1, GIP, GIPC2, GIPC3, GIT2, GJB4, GJB6, GLB1, GLCCI1, GLE1, GLI2, GLI4, GLO1, GLOD4, GLOD5, GLRX2,
GLS2, GLT1D1, GLT6D1, GLUD1, GLYCTK, GLYR1, GMCL1, GMFG, GML, GNA11, GNAI2, GNB2, GNG7, GNL1, GNLY, GNPTAB, GOLGA3, GOLGA6B, GOLM1, GORAB, GOSR2, GP1BA, GP6, GP9, GPAT2,
GPATCH1, GPATCH8, GPBP1, GPC3, GPC4, GPD1, GPHRB, GPM6B, GPR107, GPR108, GPR132, GPR156, GPR161, GPR45, GPR55, GPR68, GPR84, GPRASP3, GPRC6A, GPX3, GPX4, GPX7, GRAMD1C, GRAMD2B, GRAP,
GRAP2, GRAPL, GRB2, GRHL3, GRIK5, GRIN1, GRIPAP1, GRP, GRSF1, GRTP1, GSDMA, GSDMB, GSG1, GSG1L, GSK3A, GSK3B, GSPT1, GSPT2, GSTA1, GSTA5, GSTK1, GSTZ1, GTF2H4, GTF2IRD1, GTF2IRD2,
GTF3C2, GTPBP6, H1-6, H2AZ2, H4C13, HABP2, HACD4, HAGH, HAO2, HAP1, HAPLN2, HAS3, HASPIN, HAUS1, HAVCR1, HAX1, HBB, HCAR3, HCCS, HCFC1R1, HCG26, HCP5, HCRT, HDAC11, HDDC3,
HDGF, HDHD5, HEATR1, HEATR3, HEATR4, HEBP2, HECA, HECW1, HECW2, HEPHL1, HERC2, HERC4, HERC6, HERPUD1, HES3, HFE, HGF, HGH1, HHIPL1, HHIPL2, HHLA2, HIC1, HID1, HIF1A, HIKESHI,
HIP1R, HIPK1, HIPK3, HIPK4, HLA-DQB2, HLA-DRB1, HLA-E, HLCS, HLTF, HMBS, HMG20B, HMGCL, HMGN2, HMOX1, HMOX2, HNF1B, HNF4A, HNRNPA1L2, HNRNPD, HNRNPL, HNRNPM, HORMAD1, HOXA10, HOXA3, HOXB13,
HOXC8, HPR, HPSE2, HRAS, HRH1, HROB, HS3ST5, HSD17B14, HSD3B2, HSDL2, HSF2, HSF2BP, HSF4, HSFX1, HSPA1B, HSPB3, HSPD1, HSPE1, HSPH1, HUS1, HYAL1, HYAL3, HYKK, IBTK, ICA1,
ICAM2, ICAM4, ID1, IDE, IDI1, IFFO1, IFI27L2, IFI6, IFIT1B, IFIT3, IFITM5, IFNAR2, IFNL1, IFNL2, IFNLR1, IFRD1, IFT20, IFT46, IFTAP, IGDCC4, IGF1, IGFALS, IGFL2, IGSF10, IGSF3,
IKBKE, IL10RA, IL13, IL13RA1, IL18, IL18BP, IL19, IL1RN, IL23A, IL24, IL26, IL2RG, IL31RA, IL32, IL34, IL36G, IL37, IL3RA, IL40, IL4I1, IL5, IL5RA, IL9, IL9R, ILF2,
IMMT, IMPDH1, INA, ING2, ING3, INHBC, INPP1, INPP4A, INPP5K, INS, INS-IGF2, INSIG1, INSR, INTS4, INTS5, IP6K2, IPO11, IPO5, IPO8, IQCF1, IQGAP1, IRAG1, IRAK2, IRAK4, IRF1,
IRF2BP1, IRF2BPL, IRF4, IRF5, IRF7, IRGC, ITFG1, ITFG2, ITGA10, ITGA11, ITGA3, ITGA5, ITGA9, ITGAL, ITGAV, ITIH4, ITLN2, ITM2A, ITPKB, ITPKC, ITPR2, ITPRID1, ITPRIPL1, ITSN2, IZUMO1,
IZUMO2, IZUMO4, JAZF1, JHY, JMJD6, JMY, JOSD1, JPT1, JUP, KANK2, KANK3, KANSL1, KAT8, KATNB1, KCNA2, KCNAB2, KCNC3, KCNE1, KCNE3, KCNE5, KCNG3, KCNIP1, KCNIP4, KCNJ14, KCNK10,
KCNK17, KCNRG, KCTD1, KCTD13, KCTD17, KCTD2, KCTD4, KCTD5, KCTD6, KDELR2, KDELR3, KDM4A, KDM4C, KEAP1, KHDRBS1, KIAA0232, KIAA0586, KIAA0825, KIAA0930, KIAA1586, KIF11, KIF15, KIF20A, KIF21A, KIF22,
KIF25, KIF27, KIF2A, KIF2C, KIF3B, KIF5A, KIF5B, KIF5C, KIR2DL2, KIR2DL4, KIR2DS2, KISS1R, KITLG, KLC2, KLC3, KLC4, KLHDC2, KLHDC4, KLHDC8B, KLHDC9, KLHL13, KLHL25, KLK10, KLK12, KLK14,
KLK6, KNG1, KPNA5, KPNA6, KPNB1, KRT13, KRT2, KRT28, KRT3, KRT37, KRT6B, KRT6C, KRT74, KRT81, KRTAP10-5, KRTAP11-1, KRTAP12-2, KRTAP19-6, KRTAP19-8, KRTAP26-1, KRTAP5-2, KRTAP5-3, KRTAP5-8, KRTAP8-1, KRTAP9-9,
KRTDAP, KTI12, KTN1, KYAT3, L1CAM, LACTB2, LAIR2, LAMA1, LAMA3, LAMC3, LAMTOR4, LARP1, LARP1B, LARP4, LARP4B, LARS1, LARS2, LAS1L, LATS1, LAX1, LBR, LCE2A, LCE3D, LCMT1, LCMT2,
LCN2, LCN6, LCORL, LDAH, LDB1, LDHAL6A, LDHC, LDHD, LDLR, LDLRAD1, LEFTY2, LENG8, LETM2, LETMD1, LGALS13, LGALS14, LGALS16, LGALS3BP, LGALS4, LGALS7B, LGALS8, LHCGR, LHFPL6, LHPP, LIAS,
LILRA4, LILRA6, LILRB1, LILRB3, LIM2, LIMS1, LIMS2, LIN7B, LINC00685, LINC02694, LINGO1, LINGO3, LLPH, LMAN1, LMBR1, LMNB1, LMNB2, LMX1A, LOC100132146, LOC401242, LOXL1, LPAR5, LPCAT1, LPO, LPP,
LRBA, LRFN2, LRG1, LRIG2, LRP10, LRPPRC, LRRC17, LRRC19, LRRC2, LRRC20, LRRC37B, LRRC41, LRRC43, LRRC55, LRRC8C, LRRC8E, LRRK1, LRRN4CL, LSG1, LSM1, LSM11, LSM12, LSM2, LSM3, LSM4,
LSM6, LSMEM1, LTB, LTF, LTK, LUC7L, LUC7L2, LUC7L3, LUZP1, LY6H, LY96, LYSMD4, LYZ, LYZL6, LZTS1, MAB21L2, MAB21L4, MACO1, MACROD2, MACROH2A1, MAD1L1, MAD2L1BP, MAEL, MAGEA11, MAGEB3,
MAGEH1, MAGEL2, MAGT1, MAIP1, MAJIN, MAK16, MAL2, MALSU1, MANSC1, MAP1B, MAP1S, MAP2K5, MAP3K3, MAP3K5, MAP4K2, MAP4K5, MAP6, MAP7D3, MAPDA, MAPK10, MAPK13, MAPK14, MAPK7, MAPK8IP3, MAPK9,
MAPT, MARF1, MARK2, MARS1, MASP1, MASP2, MAST4, MATK, MATR3, MAVS, MBD3L1, MBD3L4, MBNL1, MBOAT1, MBOAT4, MBTD1, MC1R, MCAT, MCC, MCL1, MCM6, MCM8, MCTP2, MCUR1, MDC1,
MDM4, MDP1, ME3, MEA1, MEAF6, MEAK7, MECP2, MED10, MED11, MED18, MED25, MED27, MED29, MEFV, MEIOB, MEN1, MEPCE, METAP2, METTL16, METTL17, METTL25B, METTL3, MEX3C, MFAP1, MFNG,
MFSD1, MFSD12, MGA, MGAT2, MGAT3, MGAT4B, MIA, MIA2, MICOS10, MICU3, MIDN, MIEN1, MIER1, MIGA2, MIIP, MILR1, MIOX, MIPEP, MIR3648-1, MIR3687-1, MITF, MLKL, MLLT1, MLN, MME,
MMEL1, MMP11, MMP25, MMP26, MMP27, MMS19, MOB1A, MOB1B, MOB3C, MOB4, MOGAT3, MOGS, MON1A, MORC2, MORF4L1, MORF4L2, MORN3, MOSPD1, MOSPD3, MOV10L1, MOXD1, MPDZ, MPEG1, MPHOSPH8, MPHOSPH9,
MPV17L, MPV17L2, MR1, MRGBP, MRGPRX3, MRI1, MRNIP, MRPL14, MRPL16, MRPL17, MRPL33, MRPL34, MRPL4, MRPL45, MRPL47, MRPL52, MRPL54, MRPS11, MRPS12, MRPS14, MRPS18A, MRPS21, MRPS22, MRPS26, MRPS30
